Organism: Homo sapiens
Source: Enrichr library DSigDB
Set type: genes related to a drug: targets, kinase assay hits, perturbation signatures and literature links
Resource: http://tanlab.ucdenver.edu/DSigDB/DSigDBv1.0/

Genes (32):
RAD52, VDR, IDH1, PLA2G3, MRGPRX1, MAP4K2, APLNR, CCR6, OPRM1, HTR2B, OPRD1, ATXN2, PREPL, PTGER2, MC4R, PAX8, SLC6A3, APAF1, TDP1, HTR4, HIF1A, AHR, MITF, MDM2, MDM4,
KCNQ1, TNFRSF10B, EPAS1, KCNK9, MLLT3, ADRB2, UBE2N

Gene set: AC1NUPCX TTD 00001530
